microRNA set: positive regulation of sodium ion transport
Species: Homo sapiens
Database: miEAA, miRPathDB GO Biological process mature

microRNAs (3):
hsa-miR-16-5p, hsa-miR-3191-5p, hsa-miR-503-5p
